Disease: Oral aversion
Species: Homo sapiens
Database: DisGeNET, all sources
UMLS: C3665983
Class: Mental or Behavioral Dysfunction

Score 0.1 to 0.3 (7):
ACAT1, CTNNB1, KMT2A, SLC7A7, SRCAP, MORC2, PACS1
